microRNA set: HRH4
Species: Homo sapiens
Database: miEAA, miRTarBase mature

microRNAs (44):
hsa-miR-1193, hsa-miR-1224-3p, hsa-miR-1245a, hsa-miR-125a-5p, hsa-miR-125b-5p, hsa-miR-148b-3p, hsa-miR-1827, hsa-miR-1910-3p, hsa-miR-1976, hsa-miR-212-5p, hsa-miR-2392, hsa-miR-2467-3p, hsa-miR-335-5p, hsa-miR-345-3p, hsa-miR-3612, hsa-miR-3613-3p, hsa-miR-377-5p, hsa-miR-378a-5p, hsa-miR-4257, hsa-miR-4282, hsa-miR-4319, hsa-miR-433-3p, hsa-miR-4454, hsa-miR-455-3p, hsa-miR-4695-5p,
hsa-miR-4732-3p, hsa-miR-4757-5p, hsa-miR-6086, hsa-miR-6499-3p, hsa-miR-650, hsa-miR-6511a-5p, hsa-miR-6516-5p, hsa-miR-665, hsa-miR-670-5p, hsa-miR-6744-3p, hsa-miR-6790-3p, hsa-miR-6813-3p, hsa-miR-6821-3p, hsa-miR-6840-3p, hsa-miR-6843-3p, hsa-miR-6848-3p, hsa-miR-6878-3p, hsa-miR-7702, hsa-miR-8079
